microRNA set: outer acrosomal membrane (GO:0002081)
Species: Mus musculus
Database: miEAA, GO Annotations indirect mature

microRNAs (1):
mmu-miR-17-5p
